Organism: Xenopus tropicalis
Source: Alliance of Genome Resources disease annotations
Evidence codes: IEA electronic annotation

Associated genes (1):
- fhl1 (four and a half LIM domains 1): implicated via orthology, IEA based on FHL1 (Hsa)

Disease: reducing body myopathy 1B
A myopathy that is characterized by by the presence of intracytoplasmic inclusion bodies strongly stained by menadione-linked alpha-glycerophosphate dehydrogenase in the absence of substrate, alpha-glycerophosphate, with late childhood or adult onset, and that has material basis in mutation in the FHL1 gene on chromosome Xq26.
Identifier: DOID:0080687
Synonyms: RBMX1B; REDUCING BODY MYOPATHY, X-LINKED 1B, WITH LATE CHILDHOOD OR ADULT ONSET; reducing body myopathy, X-linked, childhood-onset
Parent terms: is a X-linked monogenic disease; is a Reducing Body Myopathies
